# regulation of cardiac muscle cell membrane potential

Organism: Mus musculus
Source: Gene Ontology annotations
Aspect: biological process
Evidence codes: IBA biological aspect of ancestor; IC inferred by curator; IDA direct assay; IEA electronic annotation; IGI genetic interaction; IMP mutant phenotype; ISO sequence orthology; TAS traceable author statement

Any process that modulates the establishment or extent of a membrane potential in a cardiac muscle cell (a cardiomyocyte). A membrane potential is the electric potential existing across any membrane arising from charges in the membrane itself and from the charges present in the media on either side of the membrane.

Genes annotated directly (9):
- Agrn (agrin): involved in, IDA PMID:19376779
- Ank2 (ankyrin 2, brain): acts upstream of or within, IGI with UniProtKB:Q9NZN3 (occurs in heart) PMID:20489164; IMP (occurs in heart) PMID:20489164
- Atp1a3 (ATPase, Na+/K+ transporting, alpha 3 polypeptide): involved in, IGI with Agrn PMID:19376779
- Atp2a2 (ATPase, Ca++ transporting, cardiac muscle, slow twitch 2): involved in, ISO; IEA
- Ehd3 (EH-domain containing 3): acts upstream of or within, IMP (occurs in heart) PMID:20489164; ISO
- Fxyd1 (FXYD domain-containing ion transport regulator 1): involved in, IMP PMID:17095720
- Slc8a1 (solute carrier family 8 (sodium/calcium exchanger), member 1): involved in, TAS PMID:19683723
- Slc8b1 (solute carrier family 8 (sodium/lithium/calcium exchanger), member B1): involved in, IC PMID:20018762; IEA; ISO
- Trdn (triadin): involved in, IBA

Identifier: GO:0086036
Parent terms: is a regulation of membrane potential
